GeneRIF Biological Term Annotations
Organism: Homo sapiens
Source: Harmonizome
Statements describing functions of genes distilled from biomedical publications

KCNE1, KCNQ1 (nielsen)
DPPA4, POU5F1, SOX2 (sox2oct34)
BRAF, CDKN2A, CDKN2B, MGMT, TP53, TSC1 (xanthoastrocytoma)
IL6R, MIR107, MIR449A, TP53 (mirna107)
MIR485, MIR519A1, MIR519A2 (mir519a)
PUS1, TERC (pseudouridine; A C-glycosyl pyrimidine that consists of uracil having a beta-D-ribofuranosyl residue attached at position 5. The C-glycosyl isomer of the nucleoside uridine. (Chemical Entities of Biological Interest Ontology, CHEBI_17802))
BRD2, F3, F7, H4C16, KRT12 (k12)
PAK4, STMN2 (pak4scg10)
IL6, TNF (discectomy)
ARX, PLCB1, STXBP1 (eiee)
ABCC9, KCNJ11 (sur2)
CPB2, GHRL, LEPQTL1, PROS1, TFPI (drospirenone)
AKT1, CDKN2A, CREBBP, ILK, SERTAD1 (p34sei1)
DDX6, DYNLL1, GPHN, NONO, WNT1, XRN2 (p54)
HCP5, HLA-B, TLR9 (stevens)
GRM5, SIAH1 (siah1a)
LGALS4, RASSF5, STK3 (p6122)
IL10, PTGS2, TAC1 (bupivacaine; A racemate composed of equimolar amounts of dextrobupivacaine and levobupivacaine. Used (in the form of its hydrochloride hydrate) as a local anaesthetic. (Chemical Entities of Biological Interest Ontology, CHEBI_3215))
CDKN1B, FN1, MRC2, ORM1, TXNIP (monosaccharide)
PAF1, RTF1, SUPT4H1, SUPT5H (paf1c)
CXCL8, IL10, IL22, IL36RN (exanthematous)
AR, FOXO1, MAPT, NCOR1 (tau5)
KIF11, XIAP (twoheaded)
PGF, VEGFA, VEGFB (aflibercept)
ADRA2A, DRD2, DRD3, MTHFR (ziprasidone; A piperazine compound having 1,2-benzothiazol-3-yl- and 2-(6-chloro-1,3-dihydro-2-oxindol-5-yl)ethyl substituents attached to the nitrogen atoms. (Chemical Entities of Biological Interest Ontology, CHEBI_10119))
CDKN1A, CDKN1B, SLC2A1, TP53 (gatifloxacin)
FHL2, KCNMA1, PLXNB1, PTK2 (pp125fak)
ADGRD1, CACNA1C, CACNA1D, PTPN11, TNNT2, TTR (electrocardiographic)
HNF1B, TSC2 (horseshoe)
ERBB2, ESR1, PGR (glassy)
